Kinase: NEK9 (NIMA related kinase 9)
Organism: Homo sapiens
Source: KEA3, prePPI library
Content: binding partners predicted by PrePPI

Interacting proteins (559):
GABARAPL1, ANKIB1, VRK3, STK38, PRKCA, MAP2K6, PNCK, MINK1, PLK4, ROCK2, NUDCD2, CLK2, VCP, SUMO2, CCNT1, PHKG1, KIT, HIPK4, SEPTIN7, EGFR, PSKH2, SEPTIN2, MAP1LC3A, BUB3, NEK6,
CDC42BPB, DSTYK, MAPK15, DDR2, TLK2, MARK3, PRKX, TANC1, PDPK2P, RALB, CCNE1, PDIK1L, PRKD3, SSRP1, ASB1, YWHAB, MAP3K12, PAK6, RAF1, H2AX, RAD50, PDS5B, PRAG1, RIOK3, TRIM28,
USP9X, PDGFRA, CSN2, BMX, TNNI3K, CHEK2, TBCK, FER, STK33, CSNK1G2, ELAVL1, MAK, NEK10, CDC26, SPEG, CETN1, DCLK2, CKAP5, SCYL3, PAFAH1B1, PDS5A, SRMS, CDK3, RAB35, MAP4K3,
MAP3K20, CCNK, EPHA8, ANKRD44, FEM1C, GAK, MAP4K5, AKT2, TNKS, RCC1, MOK, MAST3, INSR, MYLK, WNK3, CSNK1A1, CAP1, CAMK2B, HSP90AB1, CDKN2A, ANKRD17, BRSK2, CAMKK1, GNB1, PAK4,
MAP3K10, POMK, STK36, STK11, CCND3, RBBP4, CCNB1, YWHAQ, NEK1, GUCY2D, NEDD1, BUB1B, KLHL22, NLK, MAP3K15, MAP2K1, CDC27, PAN3, AMHR2, EPHA10, EZR, IRAK4, MBP, PHIP, MKNK1,
GABARAP, YWHAE, CDK8, DYNLL2, CDK6, PRKAA2, TAOK2, TESK1, PKN1, IKBKB, CCNF, INSRR, IKBKE, SIK3, MARK2, MYLK2, PXK, STK31, MAP3K14, TRIB1, NUAK1, LATS1, TTBK1, CAMK1D, TNKS2,
TEX14, MAPKAPK5, SRPK3, NEK9, MAPK12, EPHB6, CCNG1, FYN, PTK6, CDK17, TTN, ANKRD50, EML4, CSNK2A2, MSN, DYRK1B, MCM5, DYRK1A, PRKAR1B, CDK4, PPP1CC, BRCA1, STK25, MDM2, DCTN1,
CSNK1D, WNK2, SIK2, MAPK14, STK26, NRBP1, MAP3K6, OXSR1, ANKRD37, TEK, WEE2, MAP1LC3B, CABLES2, PAK1, MAP3K2, BTK, DYRK4, CDK19, SPTAN1, RACK1, CDK13, ACVR1B, TAOK3, BMPR1A, ERBB2,
CLTC, SBK1, MAP2K3, NEK8, ROCK1, MAP3K8, EHMT1, ACAP2, RIPK3, INVS, WDR11, MAP3K11, IRAK1, HIPK2, CDC42BPG, PDPK1, PASK, AURKA, ABL2, LATS2, CDK14, ILK, PEAK1, MAPK4, MAST4,
MAP2K2, PLK3, TGFBR2, CCNT2, FES, CLK4, ACVR1C, MAP3K1, PRKAG1, TSSK2, MRE11, KALRN, TSSK4, YWHAH, MAPKAPK2, CDC20, MAP4K4, RPS6KC1, MAST1, SRSF1, MARK1, NUP43, SPECC1L, HDAC1, HIPK3,
MARK4, PRP4K, PRKCD, CDK10, TNIK, GRB2, TSSK6, MELK, MAP3K5, CDK11B, CSNK2A3, PKMYT1, TSSK3, AKT3, RPS6KB2, CCNA2, SRPK1, PPP2R5C, PSKH1, CAMK1G, PPP1CB, HERC2, GABARAPL2, NEK5, FGFR2,
CDK2, CDKL3, CCNA1, LYN, IRAK3, RPS6KA2, EPHA4, KSR1, REPIN1, MTOR, ITK, NEK3, CAMKV, MYC, H2AZ1, TEC, TTBK2, TTK, CSNK1G3, GRK6, STK38L, PRKD2, MERTK, PRKCI, STK17B,
PRKG2, BICD2, TRIO, SCYL1, PKN3, GRK5, RIPK1, CCNI, DYRK3, STK17A, PTK2B, DCLK1, CDK18, TLK1, WDR5B, RPS6KA6, CAMK2D, PRKD1, WNK1, NEK7, HUWE1, CIT, MAP3K3, CCNY, ACVR2A,
XPO1, PRKACA, YWHAZ, HSPA5, MAPRE2, PAK3, BRSK1, STYK1, CCND2, PRKAA1, HSP90AA1, TSSK1B, SBK2, GRK7, PRKACG, PBK, CSNK1E, RCBTB1, SGK1, PRKCB, NEK11, PRKAR2A, STKLD1, AURKC, DAPK1,
CCNB3, CDK20, NOTCH2, STK32B, DAPK2, STK40, GRK1, MAPK1, COQ8B, STRADB, CCNB2, MAPK9, PAK5, BUB1, CAMK2A, MAP3K19, MAP4K1, CCNG2, SUPT16H, MAP2K5, PLK2, HERC1, CDK5R1, MYCBP2, LIMK1,
MAPK11, TAOK1, PPP1CA, JAK2, GSK3A, PRKCH, SIK1, SCYL2, CLK3, DDR1, YWHAG, EFCAB7, CCNL2, OBSCN, PINK1, AAK1, GRK4, STK32C, PRKG1, GRK2, PRKAB2, ANKRD28, TESK2, CETN2, PIM3,
SGK2, BMPR2, CUL3, NUAK2, CAB39, CSNK2A1, TRIB2, PRKCQ, MAPK7, CSNK1G1, MAPK13, RALA, SRPK2, MATK, PIK3R4, H2AC6, STRADA, ABL1, CNPPD1, MAP1LC3C, ANKRA2, MASTL, BAG3, NSMAF, ERN2,
COPB1, COQ8A, GSK3B, PRKCG, LIMK2, SRC, ANAPC4, PRKCZ, PPFIA2, CHUK, STK32A, CDC23, LMTK1, RPS6KA4, ANKRD10, MAPK3, ULK4, NEK2, ULK1, SLK, BCORL1, PKN2, GABPB2, GNB4, CCNE2,
EP300, CCND1, BLK, AKT1, STK4, GUCY2C, H2AC18, EPHA1, AURKB, RPS6KB1, RPS6KA3, TOP3A, ULK2, CDK7, CDK5, CDK12, LRRK1, PRKAR2B, HUNK, STK35, SGK3, HERC4, PRKACB, IGF1R, ANKFY1,
MAP3K13, RAN, RPS6KA1, ANKMY2, CDC16, SPDL1, MYLK3, TUBA1C, PRKCE, JAK3, MKNK2, KSR2, PRKAG2, MAP4K2, CDC42BPA, EIF2AK4, CAMK2G, NUMA1, NEK4, PHKG2, CAMK1, STK24, RPS6KL1, RASA1, MAFF,
TRIB3, SPTBN1, STK3, CSNK2B, MAST2, IBTK, DAPK3, JAK1, ULK3, MACROH2A1, SLC25A24, FGFR3, CDK15, RRAGB, CDK9, TBK1, TGFBR1, CDKL1, PTPN11, CDC7, CAMKK2, MAPRE1, CDK11A, MED4, DYNLL1,
DMPK, ANKRD42, SNRK, NTRK1, FGFR4, RIPK2, ARAF, CDKL2, MAP3K4, NOTCH1, ASZ1, UHMK1, PRKAB1, STK39, DCLK3, EEF1A1, DYRK2, NIM1K, ASB10, PLK1, CABLES1, CDK1, CILK1, ABTB2, PAK2,
MAPK6, CHEK1, MAP2K7, HNRNPK, ASB7, HIPK1, MAP3K7, MIB1, PPP1R27
